Organism: Schizosaccharomyces pombe
Source: PomBase single-locus phenotype annotations

Genes whose perturbation gives this phenotype (52):
- aah3 (GPI-anchored glycosyl hydrolase family 13 protein): aah3delta (deletion, cell growth assay) PMID:22252817
- ada2 (SAGA complex subunit Ada2): ada2delta (deletion, cell growth assay) PMID:22252817
- apl5 (AP-3 adaptor complex subunit Apl5): apl5delta (deletion, cell growth assay) PMID:22252817
- apm1 (AP-1 complex subunit mu): apm1delta (deletion, cell growth assay) PMID:22252817
- aps3 (AP-3 adaptor complex subunit Aps3): aps3delta (deletion, cell growth assay) PMID:22252817
- aru1 (arginase Aru1): aru1delta (deletion, cell growth assay) PMID:22252817
- atg4 (Atg8 deconjugator Atg4): atg4delta (deletion, cell growth assay) PMID:22252817
- cam1 (calmodulin): cam1+ (wild_type, Overexpression, cell growth assay) PMID:26628015
- cgr1 (CGR1 family ribosome biogenesis protein): cgr1delta (deletion, cell growth assay) PMID:22252817
- cnb1 (calcineurin regulatory subunit B): cnb1+ (wild_type, Overexpression, cell growth assay) PMID:26628015
- cys12 (cysteine synthase-like protein Cys12): cys12delta (deletion, cell growth assay) PMID:22252817
- dap1 (cytochrome P450 regulator Dap1): dap1delta (deletion, cell growth assay) PMID:22252817
- dga1 (diacylglycerol O-acyltransferase Dga1): dga1delta (deletion, cell growth assay) PMID:22252817
- erg11 (sterol 14-demethylase): erg11+ (wild_type, Overexpression, cell growth assay) PMID:26628015
- erg5 (C-22 sterol desaturase Erg5): erg5delta (deletion, cell growth assay) PMID:23145048
- gaf1 (DNA-binding transcription factor, nutrient sensing, zf-GATA-type Gaf1): gaf1delta (deletion, cell growth assay) PMID:33223513
- git1 (C2 domain protein Git1): git1delta (deletion, cell growth assay) PMID:22252817
- git11 (heterotrimeric G protein gamma subunit Git11): git11delta (deletion, cell growth assay) PMID:22252817
- git5 (G protein beta subunit Git5): git5delta (deletion, cell growth assay) PMID:22252817
- gms1 (Golgi UDP-galactose transmembrane transporter Gms1): gms1delta (deletion, cell growth assay) PMID:22252817
- hri1 (eIF2 alpha kinase Hri1): hri1delta (deletion, cell growth assay) PMID:33223513
- irc6 (recombination protein Irc6): irc6delta (deletion, cell growth assay) PMID:22252817
- iss9 (nuclear export factor): iss9delta (deletion, cell growth assay) PMID:22252817
- kti12 (elongator complex-associated protein Kti2): kti12delta (deletion, cell growth assay) PMID:22252817
- mfs1 (MFS family transmembrane transporter Mfs1): mfs1delta (deletion, cell growth assay) PMID:33223513
- mrh5 (RNA helicase): mrh5delta (deletion, cell growth assay) PMID:22252817
- ngg1 (SAGA complex subunit Ngg1/Ada3): ngg1delta (deletion, cell growth assay) PMID:22252817
- ngl1 (peptide N-glycanase): ngl1delta (deletion, cell growth assay) PMID:22252817
- pal1 (protein Pal1): pal1delta (deletion, cell growth assay) PMID:22252817
- phb1 (prohibitin Phb1): phb1+ (wild_type, Overexpression, cell growth assay) PMID:30181366
- ppb1 (calcium-dependent serine/threonine protein phosphatase calcineurin catalytic subunit Ppb1): ppb1+ (wild_type, Overexpression, cell growth assay) PMID:26628015
- rkr1 (ubiquitin-protein ligase E3): rkr1delta (deletion, cell growth assay) PMID:22252817
- rnc1 (RNA-binding protein Rnc1): rnc1delta (deletion, cell growth assay) PMID:22252817
- rpl1602 (60S ribosomal protein uL13): rpl1602delta (deletion, cell growth assay) PMID:33223513
- rps1002 (40S ribosomal protein eS10): rps1002delta (deletion, cell growth assay) PMID:33223513
- rps1601 (40S ribosomal protein uS9): rps1601delta (deletion, cell growth assay) PMID:33223513
- rps1802 (40S ribosomal protein uS13): rps1802delta (deletion, cell growth assay) PMID:33223513
- rps1901 (40S ribosomal protein eS19): rps1901delta (deletion, cell growth assay) PMID:33223513
- rps2402 (40S ribosomal protein eS24): rps2402delta (deletion, cell growth assay) PMID:33223513
- rps2801 (40S ribosomal protein eS28): rps2801delta (deletion, cell growth assay) PMID:33223513
- sdh1 (succinate dehydrogenase Sdh1): sdh1delta (deletion, cell growth assay) PMID:22252817
- sft1 (SNARE protein Sft1): sft1delta (deletion, cell growth assay) PMID:22252817
- SPOM_SPAC22F8.03C (uncharacterized protein): SPAC22F8.03cdelta (deletion, cell growth assay) PMID:22252817
- SPOM_SPAC24H6.10C (phospho-2-dehydro-3-deoxyheptonate aldolase): aro4delta (deletion, cell growth assay) PMID:22252817
- SPOM_SPAC56E4.07 (N-acetyltransferase): SPAC56E4.07delta (deletion, cell growth assay) PMID:22252817
- SPOM_SPCC1020.07 (pseudouridine-5'-phosphatase): SPCC1020.07delta (deletion, cell growth assay) PMID:22252817
- SPOM_SPCC794.03 (thiamine transporter): SPCC794.03delta (deletion, cell growth assay) PMID:22252817
- vps1 (dynamin family protein Vps1): vps1delta (deletion, cell growth assay) PMID:22252817
- vps32 (ESCRT-III subunit protein Vps32): vps32delta (deletion, cell growth assay) PMID:22252817
- wwm3 (protein wwm3): wwm3delta (deletion, cell growth assay) PMID:22252817
- ypa1 (type 2A protein phosphatase regulator): ypa1delta (deletion, cell growth assay) PMID:22252817
- zhf1 (ER zinc importer, CDF family, Zhf1): zhf1delta (deletion, cell growth assay) PMID:22252817

Phenotype: normal growth on terbinafine
A phenotype in which vegetative cell population growth is normal (i.e. indistinguishable from wild type) in a medium containing terbinafine.
Identifier: FYPO:0002343
Synonyms: normal cell population growth in presence of terbinafine; normal cell population growth on terbinafine; normal vegetative cell population growth on terbinafine
Parent terms: is a normal vegetative cell population growth
